Organism: Homo sapiens
Source: ChEA3 tissue library, all tissues
Content: genes co-expressed with the factor in samples of this tissue

Co-expressed genes (300):
SLC35E3, RPS6KA5, TSLIG3C, CA5A, C15orf40, ZBTB8B, HERC2P8, FAM221A, HERC2P5, ZNF556, C4orf36, ZNF445, PEX26, MCF2L2, ZBTB8A, RP11-307A17.2, MPV17L, NMNAT1, SAG, RP5-1000K24.2, PCDHA4, ZNF26, AGO3, ZNF891, ZBTB25,
GEMIN6, ADAMTSL3, SLC9A4, ZNF713, OPHN1, NPFFR1, TCF23, TRIM73, USHBP1, CCDC122, IZUMO2, AC073065.3, C5AR2, LRRC57, WDPCP, RP11-153I24.5, AP4S1, TMEM192, HINFP, TCEANC2, SHISA9, HNRNPA1P54, CHST12, CYSLTR1, HCAR1,
ACBD7, ZKSCAN3, TMEM212, WTIP, CMB9-22P13.1, ORC4, BCAS4, MPLKIP, C2orf81, OPA3, ZNF506, TMEM213, SLC25A16, RP11-331G2.6, METTL21A, HELB, MORN3, TRIM72, EBPL, CSPG4P12, KPNA5, C2CD3, DISP2, FTO, L2HGDH,
GABPB2, MTND4P30, TMEM266, PSPN, C2orf92, ZNF382, RILPL1, RP11-286N22.8, ZNF8, XPNPEP3, ASB3, XKR9, RPAP2, GTF2IRD2, CTD-2521M24.4, ZNF70, CCNB3P1, METTL2B, CDKL5, ZNF431, CYB5R5, GATD1, OLA1P3, FUT2, FAM241A,
MGC2752, AACS, ZNF785, ZNF554, OPRD1, ZNF665, ZNF283, TOGARAM2, NUGGC, GNRHR2, RP11-2I17.1, AC156455.2, SPIRE2, ZNF850, BNIP3P37, SPRYD4, NEDD4, SH2D3A, TLCD2, ZNF774, TMEM45A, MIPOL1, PDE6A, GRAMD4P3, PKD1L2,
FAM228B, RP11-586D19.1, CATSPERG, ABCC9, ARMC10, ZNF527, ZNF383, MGAT4C, PDE4C, AL354828.2, CFAP97D1, KLHL33, MANSC1, SFT2D2, CHST6, KIR3DX1, ZNF674, ZNF829, KCNG4, P2RX5-TAX1BP3, FBXO48, ORAI2, ASPA, ZNF347, HTN1,
PAAF1, ODF2L, OR7D2, RP11-153M7.3, ZNF726, AP1M1, SBF2, ACOT11, RP11-15G8.1, AC016712.1, EFCAB11, SCAND2P, CCDC30, USP8, CLN5, RASGRP3, INTU, AS3MT, PPP5D1P, SULT1B1, FRK, RAD51D, SLC27A5, KIAA1328, FAM227A,
RP11-648O15.1, CMC2, REXO1L1P, CHRNA7, CRX, KCTD19, ATP1A4, OLA1P2, RPP14, SFXN2, MORC4, RP11-566K19.12, AC110926.4, YWHAQP5, YIPF4, TAF8, ZNF716, SPC25, CYP3A43, CFAP69, CNR2, MTFMT, GPALPP1, TBC1D8B, ZNF99,
PGBD4, CFAP54, AP006285.1, AP006285.2, DOCK8-AS1, RP11-111M22.2, KLF2P4, INMT, INO80C, LRRC74B, ZNF814, XKR4, RP11-10O17.1, SCIMP, RDH13, ZDHHC24, PDZD7, DAND5, PCDHB1, MRPS17P1, UBXN2A, TTC7B, CTC-281F24.3, ZNF843, LRCH3,
IRGQ, RNF115, TERB1, CLN3, ASTN2, IGHVII-30-43, AC074019.2, PCSK7, HOOK3, PCDHA9, CDHR4, TCAF2, CEACAM22P, SPINK9, CCDC125, KB-1980E6.2, SPACA6, ZNF791, PDE12, BLOC1S6, KCNE4, SCLY, CRYBB2P1, BTBD7P1, ARHGAP28,
TSPAN10, F2RL3, NCMAP, KCNMB1, POLR2J3, RNFT2, XXBAC-BCX105G6.12, DMAC2L, PRR19, IDO2, SEC14L6, AC010886.2, MYLK3, RP11-270M14.1, RP11-266I3.1, GK5, LRMDA, OR7E94P, C1orf167, ZNF788P, HEMK1, LINC02210, ZNF169, RP11-804M7.1, SACK1F,
FBXO27, SPATA6L, CACNA1D, ZNF587, RP11-44D5.1, ZNF273, RP4-701O16.5, FAM110D, C17orf75, SLC36A2, ZC3H11D, RP11-169L17.3, FOXL2NB, RP11-347C12.3, ABCA9, LHFPL5, FRMPD1, TCTN1, AC012454.4, RP11-77H9.1, NOPCHAP1, RP1-34L19.1, TBXA2R, EFCAB12, ADGRD2

Transcription factor: ZNF793 (zinc finger protein 793)
